Organism: Homo sapiens
Source: ChEA3 tissue library, retina
Content: genes co-expressed with the factor in samples of this tissue

Co-expressed genes (300):
RP11-335F8.2, FCGR2A, RP11-346M5.1, CBX3P1, NKX2-1, PSAT1P1, CKS1BP6, HINT3, SIAE, PSAT1P3, KRT8P36, CHCHD2P8, CCDC74BP1, UBE2SP2, RP11-490H24.5, RP11-793K1.1, MAPK9, BANF1P3, RPL21P75, UBE2SP1, MSNP1, RPL13P12, RP11-447H19.1, EXOSC3P1, RNASEK-C17orf49,
CTA-351J1.1, RP11-324J13.1, KRT18P1, RPL12P35, RPS2P48, IPO8P1, RPL3P7, RPSAP17, RPS2P2, RP11-83J16.1, TUBBP6, KRT8P13, RP11-941H19.1, RP11-478B9.3, RPS7P14, RP11-169K16.8, RPLP0P11, ZNF648, HNRNPKP4, SPANXC, EIF4BP3, RP11-219G10.1, RP11-488L18.1, SETP22, TEX19,
RPL7P19, RPL23AP37, HMMR, AC090498.1, AC073610.5, KRT18P3, KRT18P65, HSPA8P16, RP5-878I13.1, RPL10P1, KRT8P9, KRT8P48, FUNDC2P2, KRT8P14, RPS26P54, KRT18P47, NPM1P12, CTC-260F20.3, SETP21, HNRNPA1P38, KRT8P35, EEF1A1P4, RP11-624L12.1, RPL13AP7, RP11-429H5.1,
RPSAP8, RPL9P18, ANXA2P3, ACTBP2, AC004692.5, SLA2, LDHAP7, HSPA8P5, RPSAP46, LDHAP4, LSMEM2, RPSAP1, RP11-296P7.4, SERPINH1P1, RP11-24H1.1, RPSAP42, RPS7P5, KRT8P5, RPSAP45, HMGN2P13, HSPA8P8, RPS7P10, RPSAP3, PPP1R14BP2, KRT8P24,
RPL12P19, ACTG1P11, ACTG1P2, AC005795.1, RP11-591L14.1, HAUS6P1, GAPDHP73, SRP72P1, RPL17P26, RPL21P4, CCT6P2, HSPD1P1, TREX2, RPSAP11, RPSAP55, TUBAP2, KRT8P1, HNRNPCP2, RP11-730G20.2, FAR1P1, RPSAP47, AP000281.1, PSME2P2, PTGDR2, SFTA3,
RPL13AP3, AC009506.2, CICP17, RP11-824M15.3, GAPDHP31, PFN1P1, RPS2P46, RPS15AP5, RPL7P46, TRIM60P14, KRT8P3, BZW1P1, RP1-159M24.1, XXBAC-B562F10.12, HSPD1P7, RPSAP29, HMGB1P10, MTHFD2P7, RP11-7G12.1, AL021546.6, RP11-12M9.3, RP11-118D22.3, PSMC1P2, TUBBP2, RP11-79P5.10,
CTD-2186M15.1, EIF4A1P9, KRT18P16, RPL36A-HNRNPH2, RP11-144L1.8, RP11-159H3.1, RP11-262D11.2, RAB1C, CARD11, RPS15AP24, NPM1P4, KMT5AP1, RP11-438L7.3, RP11-564A8.4, KRT18P8, HNRNPKP1, RPS26P2, CIMIP2A, RP11-451M19.2, KRT18P32, AC011530.4, RPSAP19, HSPA8P9, MYL12BP2, EEF1GP8,
RPL4P1, KRT18P21, MTCO1P53, RP11-134G8.6, RPSAP54, RP4-765C7.2, RP11-397E7.1, RP11-14C10.2, RP1-102E24.1, RP11-553P9.1, HNRNPA1P11, RPS2P35, PTCD1, RP11-630I5.1, HSPA8P1, BIRC5, KRT8P21, TUBA4B, TUBBP1, RP11-16L9.1, PABPC3, RP11-196G11.1, KRT8P7, RP11-134E15.2, EIF4BP9,
FHP1, KRT18P13, RP11-183G22.1, KRT8P20, CTC-484M2.1, EEF1A1P5, AC139143.2, CFL1P2, PKMP1, RP11-468E2.2, RPSAP4, KRT18P11, RP11-356M20.2, FAUP1, RPL13AP25, RPL17P33, RPL10AP6, METTL5, RP11-193H5.2, RP1-40G4P.1, PKMP5, KRT8P10, RPSAP43, RPL9P7, KRT8P11,
RPL35P1, YBX1P10, FTH1P21, PA2G4P2, RPL19P21, RPS3P6, NFU1P1, CROCCP5, KRT18P18, RPS7P4, RPL12P4, DGKZP1, RPSAP61, AC073072.7, RPL12P33, EEF1A1P24, RP11-7D5.2, RPSAP76, GAPDHP58, KRT18P14, EIF4BP2, KRT18P44, RPS18P12, RP11-691N7.6, HSP90AA4P,
PPIAL4C, NOP56P1, PGAM4, RPSAP49, HNRNPA1P35, YWHAEP5, RP11-627K11.1, RPL3P8, AC097711.1, RPL7P48, RP11-12N13.1, HSPA8P11, SNX22, RPL7P12, RP11-568J23.1, RPS2P4, RPS10P27, RPL21P8, RP11-983G14.3, RP4-604A21.1, KRT8P17, TWF1P1, RPL7AP38, RP5-1053E7.3, RPL21P2,
RP11-566K19.8, RP11-700P18.1, RP1-140J1.4, RP11-372E1.1, LDHAP1, HNRNPA1P63, KRT8P45, AC017083.2, RP11-393N4.2, ARIH2P1, ATF4P4, RPSAP53, NPM1P42, RP1-37E16.12, DBF4P1, KRT8P43, RPL7AP8, RPL3P1, RP11-829H16.2, AC091492.2, RP11-359H3.1, ANXA2P1, CNN2P4, RP11-1029M24.1, RP5-827C21.1

Transcription factor: HOXD13 (homeobox D13)
